hsa-miR-1292-5p
Homo sapiens, DIANA-TarBase v9

Targets supported by HITS-CLIP (45):
PIP4K2B, OPRD1, SLC11A2, CDCA4, PI4KA, RAF1, SIK3, DAXX, CCT4, PRKDC, HECTD1, HK1, PRRC2A, ALB, ZDHHC5, CEP170B, PITPNC1, FBXL4, FEM1C, CNOT1, KDM5C, CALR, NAA10, DYNC1H1, SF3B3,
E2F4, CWF19L1, GAB2, VAT1, PTPN4, SMC3, MAPK1, ERICH1, ZFP36L2, MAPRE2, MBNL1, MARCHF7, SCAF8, SMARCAL1, PHC3, EIF3H, PTPRF, CADM2, VIM, SRRM4

Targets supported by HITS-CLIP, PAR-CLIP (5):
- PRPF8 (pre-mRNA processing factor 8)
- ZDHHC3 (zDHHC palmitoyltransferase 3)
- SEC31A (SEC31 homolog A, COPII component)
- UHMK1 (U2AF homology motif kinase 1)
- COPB2 (coat protein complex I subunit beta 2)

Targets supported by PAR-CLIP (475):
ARHGDIB, NAA30, NAA50, RFX5, USP5, POU2AF1, IRF4, AGPAT3, TMEM143, ZNF792, SACS, EDEM3, RBM47, VPS39, CD274, ERLIN2, TMEM147, MBD5, ADAM9, GTF2A1, AFF4, STX7, ASH1L, WDR45B, ARL6IP4,
UBTD2, E2F5, ORC4, BCL7A, POLQ, FIZ1, ARL15, RAB10, PDS5A, RAB11A, EIF6, TXN2, ETFRF1, LATS1, PHF3, EIF4G3, DHX8, NRDE2, GDI1, UHRF2, OTUD6B, FOXK1, DHX29, KIF2A, RPS20,
DBNL, PLAGL2, ZNF91, DUSP16, FNIP1, GTPBP4, LRRC58, EP300, NCOR2, NFIA, RANBP2, PELI1, DPY30, CDK12, NDUFAF4, BRWD1, TOPBP1, CPSF6, COPG1, TRIM28, TP53INP1, TRIM66, C18orf32, PGLS, NREP,
RNF19B, ZNF678, EXOSC8, STMP1, PPP1R12B, ARMCX2, EIF3J, CEP68, NUP58, LCA5, ZNF706, LNPEP, TRIM24, ZNF609, NOL4L, KLF13, DRAM1, DCAF10, DNMBP, DUSP22, EEF1G, NUMB, PPM1A, GPATCH2L, FBXO34,
TXNDC15, NISCH, SNTB1, CTBP1, TOPORS, SQOR, ZC3H12C, EIF3A, STMN1, JMJD1C, CDKN1A, PHACTR4, GNG7, ARF3, ZNF92, SMARCD1, MTHFD1L, CDC50A, ARK2N, CCDC18, FAM217B, TFPI, CDKL5, HIVEP1, RAD21,
MIER1, JADE1, BICDL2, XRCC5, SCAMP1, PFKM, TRAK2, CPOX, USP19, GSKIP, FBRS, ATF7, ETS1, RORA, ZNF407, RNF207, RHEB, ANKRD52, FAM91A1, TMEM131L, NFKB1, LSM8, COPS4, MLEC, KDM2A,
POLR2F, SETD7, RHBDF2, RFTN1, YTHDF3, CLOCK, FBXW7, SETD5, WEE1, PEX5L, FANCL, ATG9A, MYCBP2, MEX3C, ATF7IP, IL10, EIF1AX, PTER, UBL5, SLC25A28, FAM169A, IFNGR2, SPIN1, RPL15, RO60,
PDLIM5, OST4, PPP4R2, SMG1, ASB8, MGLL, ZCCHC14, FHIP1A, AQR, RBM12, TGFBRAP1, ITPR1, SMG7, APC, PPHLN1, SPOPL, ZNF90, ACAP2, ZNFX1, FLNB, CALM3, SAP130, GSK3A, COPA, APMAP,
MSANTD4, RRAGC, SEC24C, STIM1, ASCC3, LARP1, SPRED1, ZNF615, HLA-E, TNRC6A, CREBBP, TRIP12, HNRNPUL1, AKT2, VASH2, ZNF518B, USP42, PLAG1, TUT4, VKORC1L1, STEAP1, SHC1, ELOVL1, TRAM1, GIGYF2,
MOB1B, MDM2, STX16, MTAP, PRDM1, TIAM2, YWHAG, RPS25, PEG3, SYNPO, TPD52L2, SLAMF7, AAK1, ZNF451, IST1, TMEM97, HIVEP2, ORMDL3, BTRC, ARPC3, PSIP1, DYNLRB1, TRIO, TMEM184C, HDLBP,
MITD1, HIST1H3B, MSMO1, ZNF281, CLIP4, TAB2, NLN, TRIM33, SMAD1, MDFIC, BRAF, PTAR1, RBM42, CFAP100, SEPTIN2, ZEB2, SOD2, TFRC, TRIB3, EYA1, CMPK1, ENTPD1, ETF1, NOTCH2, ARF1,
VEZF1, ELMOD2, CNBP, WIZ, PIP5K1A, FLAD1, PPP3R1, SMIM48, LCP1, STAMBP, ZMYND11, EHD1, QKI, BSCL2, PPP1R8, RPRD2, EMC4, CMBL, ARL8A, OTUD4, RIMKLA, PABPC1, NCOA2, PDK3, SRCAP,
ZBTB34, COPB1, MT-ND4, TSPYL1, YIPF5, FANCF, TRAM2, TUBG1, RBL2, STX6, RBM33, LRRC47, C14orf119, UBAP2L, CHTF8, DCAF6, BICD2, UBE2D3, DPY19L1, E2F7, FBXO28, RETREG3, PICALM, DIAPH1, IL6ST,
NNT, CAV1, CNOT4, ITPR2, L3MBTL3, NUDT21, ALS2, HYCC2, LRCH1, MLF2, UBE2W, GDPD1, ZFP30, SOX9, MTF1, FOSL2, MRFAP1, SP100, SGPL1, MYO1E, CPEB2, RNF38, MMGT1, ADIPOR2, PAX5,
MAPKAP1, IPO7, BCLAF1, JMY, AGFG1, CCND2, ELOVL7, CTNNA1, PGK1, PI4KB, EHMT1, PYGO2, DUSP5, ATF2, PISD, TLE1, ENPP4, MAP3K2, SUN1, NECAP1, IFNAR1, SUPT7L, RAB14, CALU, RPS2,
RPS28, RABGAP1, USP51, CPNE1, BTBD7, NAB1, PIM2, UBE2Z, SYNCRIP, ZNF415, NFAT5, CSE1L, SNX1, CTNND1, ZNF318, ANKRD40, SENP1, ARID2, MAML1, SERINC3, SEC61A1, AP1G1, CREB3L2, HIPK3, SLC16A1,
PGM1, PIGB, CLPX, SET, CDC42SE1, LNX2, KLHL28, H3C12, USP46, CFL1, DGKD, BBX, PALS1, AKIRIN1, ZNF43, CDV3, SCIMP, ZNF684, SLC39A9, AGO2, PLD6, MKNK2, PSMA1, TARS2, TFIP11,
KIF3B, TMCO1, RGS1, SCNM1, CDC123, IKZF2, TCTN3, SREK1IP1, PATL1, PPIF, RDX, PXT1, DMTF1, SLC25A11, ITPKB, MT-ND5, TUBB, TIPRL, SEC24D, PTDSS1, MYO6, ZNF681, ENSG00000270299, FRS2, SCAF4,
GYS1, HEATR6, UBN2, ZNF676, MGRN1, PATZ1, PFN1, ZBTB20, DUSP2, CCDC117, CHD9, KIF5B, SRSF4, SLAMF1, PWWP2B, CD37, DIDO1, EPHA5, SUZ12, WDR12, CXXC1, NUFIP2, FOXN2, SIPA1L1, DCAF7
